Phenotype: normal protein phosphorylation during cellular response to osmotic stress
Species: Schizosaccharomyces pombe
Database: PomBase single-locus phenotype annotations
Description: A cellular process phenotype observed in the vegetative growth phase of the life cycle in which the phosphorylation of one or more specific proteins is normal during a cellular response to osmotic stress.
Identifier: FYPO:0002290
Synonyms: normal protein phosphorylation during cellular response to osmotic stress during vegetative growth
Parent terms: is a normal protein phosphorylation during vegetative growth

Genes whose perturbation gives this phenotype (13):
- atf1 (Atf-CREB family transcription factor Atf1): atf1delta (deletion, Western blot assay) PMID:9585506
- cdr1 (serine/threonine protein kinase (NIM1 family) Cdr1/Nim1): cdr1(1-460) (partial_amino_acid_deletion, Overexpression, Western blot assay) PMID:28924043; cdr1delta460-482 (partial_amino_acid_deletion, Overexpression, Western blot assay) PMID:28924043
- cdr2 (serine/threonine protein kinase Cdr2): cdr2delta (deletion, Western blot assay) PMID:28924043; cdr2-E177A (amino_acid_mutation, Not assayed or wild type, Western blot assay) PMID:28924043
- cfr1 (CHS5-like protein Cfr1): cfr1delta (deletion, Western blot assay) PMID:39540318
- gpd2 (glycerol-3-phosphate dehydrogenase Gpd2): gpd2delta (deletion, Western blot assay) PMID:31477575
- pcr1 (DNA-binding transcription factor Pcr1): pcr1delta (deletion, Western blot assay) PMID:9585506
- pmk1 (MAP kinase Pmk1): pmk1delta (deletion, Western blot assay) PMID:31477575
- pyp2 (protein tyrosine phosphatase Pyp2): pyp2delta (deletion, Western blot assay) PMID:9321395; pyp2delta (deletion, Western blot assay) PMID:8649397
- sin1 (MAP kinase-interacting protein Sin1): sin1deltaC (partial_amino_acid_deletion, Not assayed or wild type, Western blot assay) PMID:31477575; sin1-S62A (amino_acid_mutation, Not assayed or wild type, Western blot assay) PMID:31477575; sin1-S61A (amino_acid_mutation, Not assayed or wild type, Western blot assay) PMID:31477575; 8 more
- srk1 (MAPK-activated protein kinase Srk1): srk1delta (deletion, Western blot assay) PMID:28924043
- sty1 (mitogen-activated protein kinase Sty1): spc1-AY (amino_acid_mutation, Not assayed or wild type, Western blot assay) PMID:9585506
- wis1 (mitogen-activated protein kinase kinase Wis1): wis1-DD (amino_acid_mutation, Not assayed or wild type, Western blot assay) PMID:31477575
- wis4 (MAP kinase kinase kinase Wis4): wis4delta (deletion, Western blot assay) PMID:9321395
